Gene list: Arterial tortuosity syndrome ORPHA:3342
Species: Homo sapiens
Database: Enrichr library Orphanet Augmented 2021
Set type: genes associated with a disease
Resource: http://www.orphadata.org/

Genes (101):
- HMCN1 (hemicentin 1)
- ASAP3 (ArfGAP with SH3 domain, ankyrin repeat and PH domain 3)
- OLFML3 (olfactomedin like 3)
- LRIG3 (leucine rich repeats and immunoglobulin like domains 3)
- LAMB2 (laminin subunit beta 2)
- SNX7 (sorting nexin 7)
- FAM114A1 (family with sequence similarity 114 member A1)
- SLC2A10 (solute carrier family 2 member 10)
- CCN2 (cellular communication network factor 2)
- THSD4 (thrombospondin type 1 domain containing 4)
- SULF1 (sulfatase 1)
- YAP1 (Yes1 associated transcriptional regulator)
- TSPAN6 (tetraspanin 6)
- FARP1 (FERM, ARH/RhoGEF and pleckstrin domain protein 1)
- NYNRIN (NYN domain and retroviral integrase containing)
- COL5A2 (collagen type V alpha 2 chain)
- PTPRG (protein tyrosine phosphatase receptor type G)
- FBLIM1 (filamin binding LIM protein 1)
- RHBDF1 (rhomboid 5 homolog 1)
- COL1A2 (collagen type I alpha 2 chain)
- PARD3B (par-3 family cell polarity regulator beta)
- IGFBP5 (insulin like growth factor binding protein 5)
- KDELR3 (KDEL endoplasmic reticulum protein retention receptor 3)
- SRPX2 (sushi repeat containing protein X-linked 2)
- PLPP3 (phospholipid phosphatase 3)
- EGFR (epidermal growth factor receptor)
- NR2F2 (nuclear receptor subfamily 2 group F member 2)
- POSTN (periostin)
- RBPMS (RNA binding protein, mRNA processing factor)
- PRICKLE2 (prickle planar cell polarity protein 2)
- TIMP3 (TIMP metallopeptidase inhibitor 3)
- DOCK1 (dedicator of cytokinesis 1)
- TEAD3 (TEA domain transcription factor 3)
- FSTL1 (follistatin like 1)
- CCN1 (cellular communication network factor 1)
- PPIC (peptidylprolyl isomerase C)
- PAMR1 (peptidase domain containing associated with muscle regeneration 1)
- SERPINH1 (serpin family H member 1)
- GYG2 (glycogenin 2)
- CXCL12 (C-X-C motif chemokine ligand 12)
- LAMB1 (laminin subunit beta 1)
- RND3 (Rho family GTPase 3)
- PARVA (parvin alpha)
- WWTR1 (WW domain containing transcription regulator 1)
- MMP2 (matrix metallopeptidase 2)
- SH3BP4 (SH3 domain binding protein 4)
- COL16A1 (collagen type XVI alpha 1 chain)
- PDZRN3 (PDZ domain containing ring finger 3)
- CTNND1 (catenin delta 1)
- TPM1 (tropomyosin 1)
- MFAP2 (microfibril associated protein 2)
- CPZ (carboxypeptidase Z)
- EFS (embryonal Fyn-associated substrate)
- FKBP9 (FKBP prolyl isomerase 9)
- TMEM47 (transmembrane protein 47)
- PPP1R3C (protein phosphatase 1 regulatory subunit 3C)
- MAGI1 (membrane associated guanylate kinase, WW and PDZ domain containing 1)
- MYO1B (myosin IB)
- SCARA3 (scavenger receptor class A member 3)
- FAT1 (FAT atypical cadherin 1)
- COL3A1 (collagen type III alpha 1 chain)
- OBSL1 (obscurin like cytoskeletal adaptor 1)
- FBXL7 (F-box and leucine rich repeat protein 7)
- ERBB2 (erb-b2 receptor tyrosine kinase 2)
- GPX8 (glutathione peroxidase 8 (putative))
- DNALI1 (dynein axonemal light intermediate chain 1)
- TEAD1 (TEA domain transcription factor 1)
- MPDZ (multiple PDZ domain crumbs cell polarity complex component)
- FN1 (fibronectin 1)
- GNG12 (G protein subunit gamma 12)
- COL1A1 (collagen type I alpha 1 chain)
- UACA (uveal autoantigen with coiled-coil domains and ankyrin repeats)
- PTPN21 (protein tyrosine phosphatase non-receptor type 21)
- MXRA5 (matrix remodeling associated 5)
- DENND2B (DENN domain containing 2B)
- SH3D19 (SH3 domain containing 19)
- C1QTNF5 (C1q and TNF related 5)
- TJP1 (tight junction protein 1)
- ADGRL2 (adhesion G protein-coupled receptor L2)
- ADCY6 (adenylate cyclase 6)
- HSPG2 (heparan sulfate proteoglycan 2)
- AMOTL2 (angiomotin like 2)
- PCDH18 (protocadherin 18)
- FZD4 (frizzled class receptor 4)
- SOD3 (superoxide dismutase 3)
- ANGPTL2 (angiopoietin like 2)
- LUM (lumican)
- BGN (biglycan)
- MATN2 (matrilin 2)
- EFEMP1 (EGF-like fibulin extracellular matrix protein 1)
- NFATC4 (nuclear factor of activated T cells 4)
- COL14A1 (collagen type XIV alpha 1 chain)
- DDAH1 (dimethylarginine dimethylaminohydrolase 1)
- CDH11 (cadherin 11)
- SEMA5A (semaphorin 5A)
- COL12A1 (collagen type XII alpha 1 chain)
- CREB3L1 (cAMP responsive element binding protein 3 like 1)
- CDC42EP5 (CDC42 effector protein 5)
- PLOD2 (procollagen-lysine,2-oxoglutarate 5-dioxygenase 2)
- S100A16 (S100 calcium binding protein A16)
- TMEM98 (transmembrane protein 98)
